GO term: melatonin receptor activity
Species: Bos taurus
Database: Gene Ontology annotations
Description: Combining with melatonin, N-acetyl-5-methoxytryptamine, to initiate a change in cell activity. Melatonin is a neuroendocrine substance that stimulates the aggregation of melanosomes in melanophores, thus lightening the skin.
Identifier: GO:0008502
Parent terms: is a G protein-coupled receptor activity
Aspect: molecular function
Evidence codes: IEA electronic annotation

Genes annotated directly: enables, IEA (4):
- A0A3Q1MJG2
- MTNR1B (melatonin receptor 1B)
- GPR50 (G protein-coupled receptor 50)
- MTNR1A (melatonin receptor 1A)
